Organism: Rattus norvegicus
Source: miEAA, miRBase Family precursor

microRNAs (4):
rno-mir-130a, rno-mir-130b, rno-mir-301a, rno-mir-301b

microRNA set: mir-130
